ZNF236 (zinc finger protein 236)
Homo sapiens, ChEA3 tissue library, upper GI

Content: genes co-expressed with the factor in samples of this tissue

Co-expressed genes (300):
AL590762.6, ARGFX, CCNJ, PREX2, LAMTOR5P1, RPS7P15, CTD-2533K21.1, NTN5, RP11-47G4.1, RP4-728D4.3, FAM86GP, RP3-522D1.2, KCNN3, ZC3H11A, CDK14, GPR143, RP3-403A15.1, LANCL2, MTCO3P21, RPL21P133, TOGARAM1, LGALS14, SNRPCP13, TRIM5, RP11-29H23.5,
TARS3, SIK3, RPL17P50, BHMT, UVSSA, FHIP1B, ZNF181, RPS4XP9, RPL23AP55, RPL12P36, CTD-2587H24.1, SIGLECL1, NOP56P2, ADRB3, IMPDH1P10, ATP5PBP1, SOHLH2, ZNF248, PCDHB3, CA11, SNAPC1, TICAM2, SNCAIP, WDR55, AC009237.8,
CD248, ZXDB, A1CF, LRRC10, RP11-1070A24.1, BCO2, CLCN7, RPL34P26, NPHP3, POLN, ATP6V0E1P1, NEU3, CTD-2547L16.3, COX15, HECW2, RPL7P36, ZNF669, CTD-2021A8.3, ZNF816-ZNF321P, RPL22P19, ENDOV, SIX2, DPH3, CCDC152, RHOT1,
NR1H3, RPL15P18, ST7, MRPS30, ZDHHC17, CNTNAP5, BCLAF3, EEF1B2P7, SENP6, MSRB2, LIG4, AL132640.1, KATNA1, RADX, SLC47A1, NBPF17P, NUP210L, ASH1L, ABCB7, UBAP1, EEF1E1, RBM28, COL26A1, RP11-758I14.3, FRG1BP,
AL360294.1, UBE2V1P2, AC004980.9, XPNPEP2, BTBD17, ZNF345, PTH1R, UCP3, TRIM60P16, RP11-55K22.2, CH17-164J11.1, KLHL27, CH17-248H7.3, PFN1P2, DDR2, RTBDN, SLC71A1, DYRK1B, RPL23AP77, RPL23AP19, MEF2A, ZNF407, SNX2, AQP11, CT62,
EPG5, CASD1, AXL, SAMD4A, KCNK17, WDR25, SNTB1, SETD1B, CBR4, FBXO42, CH507-9B2.5, VCPIP1, PON1, RHD, NBR1, RAPGEF2, SETD2, COL6A4P2, LIMS2, RUBCNL, CC2D2A, FO538757.1, AKNA, RPL7AP60, SCAND3P1,
NFYA, IL2RG, ALDH5A1, PCBP4, SUOX, DCAF6, GID4, BRAFP1, CCDC8, TBL1X, RPL36AP33, RD3, UBA52P8, IP6K1, IRAK4, RP11-701I24.1, CRBN, FAM43A, GDPD1, RP11-465I4.3, TBC1D9, ASRGL1, SERINC1, FAM9C, SEC31A,
LRRD1, TENT2, HAL, RP11-24H1.1, PUM1, CLMP, PPP3CB, OR7E29P, SUCO, SRPK2, MICALL2, ABCC11, ASTE1, UBE4A, EDC4, COX7A2L, GPBAR1, IL3RA, AP000354.2, ATF6, RP3-399J4.2, EIF1AXP1, SLC15A2, DTX3, BEST1,
LEPR, FBXO3, DUXAP7, UBE2Q2, RPL21P1, NDUFA9P1, RP11-1016B18.1, FIP1L1, FNIP1, RPL7P7, PRAMEF17, PLEKHD1, AL513412.1, RP11-162G10.1, KARS1P1, MED10, AC138517.6, BAHCC1, FAT4, SDHAP3, EML4, RP11-310N16.1, NOA1, SLC41A3, MTCO1P28,
OR7E94P, EYA4, PDE6B, ZNF254, ZNF417, SAYSD1, ATP5MC2P3, EDEM2, DDX42, RPL21P111, RGS13, XIAP, PRTG, RP11-177C12.4, ZNF232, RPL30P4, KCTD17, POLI, KRT8P30, GAPDHP64, PKD1L2, C12orf76, LHFPL5, AC113404.1, CDC7,
INHCAP, LMO2, SMCHD1, RP11-271C24.3, FAM204A, ENTREP1, AOAH, CYB561D2, ARHGEF38, SOX12, DNAJA4, MIA2, RP1-190J20.2, NOL9, RP11-158N24.1, RPL26P34, OR7E5P, CTR9, RPS27P27, CD300A, OTULINL, FABP5P11, RP11-460N11.2, CALCOCO2, RP5-1187M17.10,
WASH7P, FAT3, RPL18AP2, CRISPLD1, RNMT, IGFBPL1, C6orf120, PABPC4L, RP11-445N18.3, RPL12P31, SAP30BP, NDFIP1, TIAL1, CLK1, STAB1, NPM1P39, SSC5D, TMEM38A, KSR1, AMER3, CDH15, NLRP1, GPR37, RP11-6J24.3, RPL30P12
